GO term: cysteine desulfurase activity
Species: Xenopus laevis
Database: Gene Ontology annotations
Description: Catalysis of the reaction: L-cysteine + [enzyme]-cysteine = L-alanine + [enzyme]-S-sulfanylcysteine.
Identifier: GO:0031071
Parent terms: is a sulfurtransferase activity
Aspect: molecular function
Evidence codes: IEA electronic annotation

Genes annotated directly (1):
- nfs1.L (NFS1 cysteine desulfurase L homeolog): enables, IEA
